# encephalopathy due to defective mitochondrial and peroxisomal fission 1

Organism: Caenorhabditis elegans
Source: Alliance of Genome Resources disease annotations
Evidence codes: IEA electronic annotation

A syndrome that has material basis in heterozygous mutation in the DNM1L gene, and is characterized by delayed psychomotor development and has symptom hypotonia that may lead to death in childhood.

Associated genes (1):
- drp-1 (Dynamin-1-like protein drp-1): implicated via orthology, IEA based on DNM1 (Sce), DNM1L (Hsa), Drp1 (Dme)

Identifier: DOID:0070347
Synonyms: DNM1L-RELATED MITOCHONDRIAL DISORDERS; EMPF; EMPF1; ENCEPHALOPATHY, LETHAL, DUE TO DEFECTIVE MITOCHONDRIAL PEROXISOMAL FISSION 1; lethal encephalopathy due to defective mitochondrial and peroxisomal fission; lethal encephalopathy due to defective mitochondrial and peroxisomal fission 1
Parent terms: is a syndrome; is a Encephalopathy due to Defective Mitochondrial and Peroxisomal Fission
